Gene list: MP_ABSENT_INCUS
Species: Mus musculus
Database: MSigDB 2026.2.Mm, Mammalian Phenotype Ontology
Description: absence of the middle of the three auditory ossicles
Exact source: MP:0004318

Members (6):
Ednra Six1 Foxc2 Foxi3 Ece1 Emx2
